Organism: Xenopus tropicalis
Source: Gene Ontology annotations
Aspect: molecular function
Evidence codes: IBA biological aspect of ancestor

Genes annotated directly (3):
- adcyap1 (adenylate cyclase activating polypeptide 1 (pituitary)): enables, IBA
- pthlh (parathyroid hormone-like hormone): enables, IBA
- vip (vasoactive intestinal peptide): enables, IBA

Further genes annotated to more specific terms (6):
- psmc5 (proteasome 26S subunit, ATPase 5)
- gnao1 (G protein subunit alpha o1)
- cdyl2 (chromodomain Y like 2)
- ucn3 (urocortin 3)
- crh (corticotropin releasing hormone)
- crh.2 (corticotropin releasing hormone gene 2)

GO term: peptide hormone receptor binding
Binding to a receptor for a peptide hormone.
Identifier: GO:0051428
Synonyms: polypeptide hormone receptor binding
Parent terms: is a hormone receptor binding
Child terms with annotated genes: thyrotropin-releasing hormone receptor binding (1); corticotropin-releasing hormone receptor binding (5)
